Fanconi-Bickel syndrome
Rattus norvegicus, Alliance of Genome Resources disease annotations

A glucose metabolism disease characterized by hepatorenal glycogen accumulation, proximal renal tubular dysfunction, and impaired utilization of glucose and galactose that has material basis in homozygous or compound heterozygous mutations in the SLC2A2 gene on chromosome 3q26.2.

Identifier: DOID:0070562
Synonyms: FBS; glycogenosis, Fanconi type
Parent terms: is a autosomal recessive disease; is a glucose metabolism disease
Evidence codes: IEA electronic annotation

Associated genes (1):
- Slc2a2 (solute carrier family 2 member 2): implicated via orthology, IEA based on SLC2A2 (Hsa)
